Organism: Mus musculus
Source: Enrichr library MGI Mammalian Phenotype Level 4 2024
Set type: genes associated with a phenotype
Resource: http://www.informatics.jax.org/

Genes (11):
Il1r1, Lmna, Terf2ip, Gpr61, Ntrk2, THUMPD3-AS1, Mc4r, Cyp19a1, Alkbh7, Ghr, Ceacam1

Gene list: Increased Abdominal Fat Pad Weight MP:0009286
